Relations of Homo sapiens PRR19 in curated interaction databases, through Pathway Commons

PRR19 interacts with ADAMTSL4 (IntAct/BioGRID) [PMID 32296183]; CYSRT1 (IntAct/BioGRID) [PMID 32296183]; HIBCH (BioGRID) [PMID 33961781]; KRT31 (IntAct/BioGRID) [PMID 25416956, 32296183]; KRT34 (IntAct/BioGRID) [PMID 32296183]; KRTAP10-8 (IntAct/BioGRID) [PMID 32296183]; MEOX2 (IntAct/BioGRID) [PMID 25416956]; PDCD6 (IntAct/BioGRID) [PMID 32296183]; SERPINB8 (BioGRID) [PMID 33961781]; TRIB3 (IntAct/BioGRID) [PMID 32296183].